# XRCC3

Organism: Homo sapiens
Source: Enrichr library BioPlex 2017
Set type: proteins that physically interact with the named protein or belong to its complex
Resource: http://bioplex.hms.harvard.edu/

Genes (11):
- C5AR2 (complement C5a receptor 2)
- GLMP (glycosylated lysosomal membrane protein)
- IL13RA2 (interleukin 13 receptor subunit alpha 2)
- INSYN2A (inhibitory synaptic factor 2A)
- ISLR (immunoglobulin superfamily containing leucine rich repeat)
- LAMP2 (lysosome associated membrane protein 2)
- LAMP3 (lysosome associated membrane protein 3)
- PLAUR (plasminogen activator, urokinase receptor)
- TOMM22 (translocase of outer mitochondrial membrane 22)
- TOR1AIP2 (torsin 1A interacting protein 2)
- TPSB2 (tryptase beta 2)
